Organism: Drosophila melanogaster
Source: FlyEnrichr library GO Biological Process GeneRIF
Set type: genes linked to the term through PubMed papers that mention both

Genes (27):
- Apc (APC-like)
- Atg1 (Autophagy-related 1)
- Atg17 (Autophagy-related 17)
- Axn (Axin)
- baz (bazooka)
- cac (cacophony)
- Ced-12 (Ced-12)
- cno (canoe)
- crb (crumbs)
- dlg1 (discs large 1)
- dpp (decapentaplegic)
- fra (frazzled)
- l(2)gl (lethal (2) giant larvae)
- mira (miranda)
- Miro (Mitochondrial Rho)
- numb (numb)
- polo (polo)
- pon (partner of numb)
- Rab5 (Rab5)
- Rap1 (Rap1 GTPase)
- ref(2)P (refractory to sigma P)
- scrib (scribble)
- shg (shotgun)
- sktl (skittles)
- spg (sponge)
- tkv (thickveins)
- Vang (Van Gogh)

Set: basal protein localization (GO:0045175)
